Organism: Candidozyma auris
Source: Gene Ontology annotations
Aspect: cellular component
Evidence codes: IEA electronic annotation

Genes annotated directly: part of, IEA (8):
B9J08_002337 B9J08_001453 B9J08_003870 B9J08_005500 B9J08_004620 B9J08_004621 B9J08_001261 B9J08_002253

GO term: Mei2 nuclear dot complex
A ribonucleoprotein complex that forms during meiotic prophase in a fixed position in the horsetail nucleus; contains Mei2 and meiRNA. May play a role in the progression of meiosis I.
Identifier: GO:0033620
Synonyms: Mei2 dot
Parent terms: is a nuclear protein-containing complex; is a ribonucleoprotein complex
